BMP-2-inducible protein kinase (BMP2K)
Therapeutic Target Database, literature-reported target

Gene: BMP2K
Synonyms: HRIHFB2017; BIKe
Class: Kinase
EC number: EC 2.7.11.1
Function: May be involved in osteoblast differentiation.

Drugs by highest clinical status
Investigative: PMID20483621C5m (inhibitor)
